Transcription factor: TH (tyrosine hydroxylase)
Species: Homo sapiens
Database: TransmiR v3, literature

Repressed microRNAs (1):
- hsa-mir-21: PMID 27159391
